# oxidoreductase activity, acting on the CH-NH group of donors

Organism: Rattus norvegicus
Source: Gene Ontology annotations
Aspect: molecular function
Evidence codes: ISO sequence orthology; ISS sequence or structural similarity

Catalysis of an oxidation-reduction (redox) reaction in which a CH-NH group acts as a hydrogen or electron donor and reduces a hydrogen or electron acceptor.

Genes annotated directly (1):
- Prodh2 (proline dehydrogenase 2): enables, ISS; ISO

Further genes annotated to more specific terms (26):
Aass, Paox, Mthfd1, Crym, ENSRNOG00000064875, Qdpr, Aifm2, Dhfr, Pycr2, Mthfd1l, Pycr3, Prodh1, Mthfd1-ps1, Pipox, Mthfr, Aldh1l2, Dmgdh, Smox, Etfdh, Aldh4a1, Blvrb, Mthfd2, Sardh, Pycr1, Aldh1l1,
Mthfd2l

Identifier: GO:0016645
Parent terms: is a oxidoreductase activity
Child terms with annotated genes: oxidoreductase activity, acting on the CH-NH group of donors, NAD or NADP as acceptor (18); oxidoreductase activity, acting on the CH-NH group of donors, oxygen as acceptor (3); oxidoreductase activity, acting on the CH-NH group of donors, quinone or similar compound as acceptor (4); oxidoreductase activity, acting on the CH-NH group of donors, flavin as acceptor (2)
